autosomal recessive spinocerebellar ataxia 2
Mus musculus, Alliance of Genome Resources disease annotations

An autosomal recessive cerebellar ataxia that is characterized by juvenile onset of progressive cerebellar ataxia, axonal sensorimotor peripheral neuropathy, and increased serum alpha-fetoprotein, and has material basis in homozygous or compound heterozygous mutation in the senataxin gene on chromosome 9q34.

Identifier: DOID:0080061
Synonyms: Cerebellar Hypoplasia, Nonprogressive Norman Type; Cerebelloparenchymal Disorder III; congenital cerebellar granular cell hypoplasia and mental retardation; CPD3; CPD III; PMPCA-RELATED CONDITION
Parent terms: is a autosomal recessive cerebellar ataxia; is a primary cerebellar degeneration
Evidence codes: IEA electronic annotation

Associated genes (1):
- Pmpca (peptidase (mitochondrial processing) alpha): implicated via orthology, IEA based on PMPCA (Hsa)
